OMIM Gene-Disease Associations
Organism: Homo sapiens
Source: Harmonizome
Disease- or phenotype-causing gene mutations for heritable human diseases or phenotypes curated from biomedical publications

## wieacker-wolf syndrome
Genes: ZC4H2

## ?hypotrichosis 13
Genes: KRT71

## paragangliomas 4
Genes: SDHB

## {leprosy, protection against}
Genes: TLR1

## membranous glomerulonephritis, antenatal
Genes: MME

## rapp-hodgkin syndrome
An autosomal dominant disease characterized by abnormal development of ectodermal tissues including the skin, hair, nails, teeth and sweat glands and anhidrotic ectodermal dysplasia with cleft lip/palate. (Human Disease Ontology, DOID_0060330)
Genes: TP63

## {microvascular complications of diabetes 3}
Genes: ACE

## retinitis pigmentosa 1
A retinal degeneration characterized by the gradual deterioration of the photoreceptors or the retinal pigment epithelium of the retina leading to progressive sight loss. (Human Disease Ontology, DOID_10584)
Genes: RP1

## elliptocytosis-2
Genes: SPTA1

## alopecia areata 1
Genes: AA1

## retinitis pigmentosa 3
Genes: RPGR

## {stature qtl 6}
Genes: STQTL6

## xfe progeroid syndrome
Genes: ERCC4

## charge syndrome
A syndrome that is acterized by a pattern of congenital anomalies including choanal atresia and malformations of the heart, inner ear, and retina. (Human Disease Ontology, DOID_0050834)
Genes: CHD7, SEMA3E

## ghosal hematodiaphyseal syndrome
Genes: TBXAS1

## dystonia 13, torsion
Genes: DYT13

## retinoblastoma
A retinal cell cancer and malignant neoplasm of retina and neuroblastoma and neuroendocrine tumors that derives_from the tissues of the retina. (Human Disease Ontology, DOID_768)
Genes: RB1

## friedreich ataxia 2
Genes: FRDA2

## porphyria cutanea tarda
An acute porphyria characterized by painful, blistering skin lesions that develop on sun-exposed skin. (Human Disease Ontology, DOID_3132)
Genes: UROD

## {microvascular complications of diabetes 2}
Genes: EPO

## adenine phosphoribosyltransferase deficiency
Adenine phosphoribosyltransferase (APRT) deficiency is a rare autosomal recessive (AR) disorder characterized by the formation and hyperexcretion of 2,8-dihydroxyadenine (2,8-DHA) in urine, causing urolithiasis and crystalline nephropathy. (Orphanet Rare Disease Ontology, Orphanet_976)
Genes: APRT

## meckel syndrome 3
Genes: TMEM67

## hypoglycemia of infancy, leucine-sensitive
Genes: ABCC8

## {stature qtl 2}
Genes: STQTL2

## hashimoto thyroiditis
An autoimmune disease of endocrine system that involves inflammation located_in thyroid gland caused by the immune system reacting against its own tissues. (Human Disease Ontology, DOID_7188)
Genes: HT

## agammaglobulinemia 1
Genes: IGHM

## stargardt disease 1
An age related macular degeneration that is characterized by progressive vision loss usually to the point of legal blindness. (Human Disease Ontology, DOID_0050817)
Genes: ABCA4

## retinitis punctata albescens
A fundus dystrophy that is characterized by discrete uniform white dots over the entire fundus with greatest density in the midperiphery and no macular involvement. (Human Disease Ontology, DOID_11105)
Genes: PRPH2, RHO, RLBP1

## retinitis pigmentosa 68
Genes: SLC7A14

## [fructosuria]
Genes: KHK

